# regulation of membrane potential in photoreceptor cell (GO:0016057)

Organism: Drosophila melanogaster
Source: FlyEnrichr library GO Biological Process GeneRIF Predicted zscore
Set type: genes predicted for the term from their co-expression with genes already linked to it

Genes (94):
Ace, Actbeta, anchor, Aplip1, app, Appl, Atg1, bchs, bdl, beta-Spec, brp, Cadps, CarT, CASK, Cds, chn, chp, comt, Cow, Culd, Dab, Dfd, dlg1, ewg, eys,
Fbxl4, futsch, Galphaq, Ggamma1, gl, Hs3st-A, inaD, inaE, Kap3, Lar, List, Lpin, lqf, Lrrk, ltl, Mhcl, Mob2, Ncc69, Nep3, Nep4, Nf1, ninaB, ninaC, ninaE, Nlg2,
norpA, Nrx-1, nSyb, nwk, Oamb, par-1, Pcf11, Pdh, per, PKD, Pkn, Plc21C, Pph13, Rab3, rdgB, repo, rg, Rh5, RhoGAPp190, rut, Schip1, scrib, sdt, Shal, shi,
Sidpn, Sik2, slgA, stmA, Syn, Syt1, Syt4, t, ths, Tnks, trp, trpl, tsl, Tusp, unc-104, unc-13, Wdr62, wit, wnd
